# transcription factor TFIID complex (GO:0005669)

Organism: Mus musculus
Source: miEAA, GO Annotations indirect mature

microRNAs (41):
- mmu-miR-1187
- mmu-miR-1194
- mmu-miR-1198-5p
- mmu-miR-129-1-3p
- mmu-miR-129-2-3p
- mmu-miR-17-5p
- mmu-miR-190a-5p
- mmu-miR-1971
- mmu-miR-1981-5p
- mmu-miR-223-3p
- mmu-miR-290a-5p
- mmu-miR-292a-5p
- mmu-miR-3064-5p
- mmu-miR-3073a-3p
- mmu-miR-3085-3p
- mmu-miR-3087-3p
- mmu-miR-3093-5p
- mmu-miR-3102-3p
- mmu-miR-3110-5p
- mmu-miR-323-3p
- mmu-miR-329-3p
- mmu-miR-3470b
- mmu-miR-3474
- mmu-miR-362-3p
- mmu-miR-466a-5p
- mmu-miR-466d-5p
- mmu-miR-466e-5p
- mmu-miR-466f-3p
- mmu-miR-466i-3p
- mmu-miR-466i-5p
- mmu-miR-466k
- mmu-miR-466l-5p
- mmu-miR-466m-3p
- mmu-miR-466o-3p
- mmu-miR-466p-5p
- mmu-miR-467f
- mmu-miR-5098
- mmu-miR-5101
- mmu-miR-511-3p
- mmu-miR-5125
- mmu-miR-669b-5p
